nail disease
Homo sapiens, Harmonizome dataset DISEASES Text-mining Gene-Disease Association Evidence Scores

An integumentary system disease that is located_in nail. (Human Disease Ontology, DOID_4123)

Set type: disease
Association: gene-disease associations from automated text-mining of biomedical literature
Measurement: association by text-mining

Genes (31):
- RSPO4 (R-spondin 4)
- ZNF519 (zinc finger protein 519)
- SEH1L (SEH1 like nucleoporin)
- CEP76 (centrosomal protein 76)
- TUBB6 (tubulin beta 6 class V)
- ESCO1 (establishment of sister chromatid cohesion N-acetyltransferase 1)
- PLCD1 (phospholipase C delta 1)
- PCSK5 (proprotein convertase subtilisin/kexin type 5)
- KRT6B (keratin 6B)
- KRT81 (keratin 81)
- WNT3 (Wnt family member 3)
- WNT7A (Wnt family member 7A)
- KRT6A (keratin 6A)
- MRAP (melanocortin 2 receptor accessory protein)
- KRT86 (keratin 86)
- B4GALNT2 (beta-1,4-N-acetyl-galactosaminyltransferase 2 (SID blood group))
- PTPN2 (protein tyrosine phosphatase non-receptor type 2)
- KRT17 (keratin 17)
- KRT16 (keratin 16)
- SALL4 (spalt like transcription factor 4)
- TNFRSF1B (TNF receptor superfamily member 1B)
- DES (desmin)
- WNT5A (Wnt family member 5A)
- FURIN (furin, paired basic amino acid cleaving enzyme)
- ELP1 (elongator acetyltransferase complex subunit 1)
- KITLG (KIT ligand)
- LRP5 (LDL receptor related protein 5)
- EGFR (epidermal growth factor receptor)
- FGFR2 (fibroblast growth factor receptor 2)
- KDR (kinase insert domain receptor)
- CD80 (CD80 molecule)
